Organism: Mus musculus
Source: miEAA, miRTarBase mature

microRNAs (4):
mmu-miR-7b-5p mmu-miR-324-3p mmu-let-7b-5p mmu-miR-301b-3p

microRNA set: Patl1
